SLC2A8
Homo sapiens, miEAA, NPInter mature

microRNAs (35):
- hsa-miR-20b-3p
- hsa-miR-34c-5p
- hsa-miR-16-1-3p
- hsa-miR-520a-5p
- hsa-miR-302a-3p
- hsa-miR-106b-3p
- hsa-miR-28-3p
- hsa-miR-103a-2-5p
- hsa-miR-34a-3p
- hsa-miR-15b-5p
- hsa-miR-449b-3p
- hsa-miR-526b-3p
- hsa-miR-373-3p
- hsa-miR-195-3p
- hsa-miR-497-3p
- hsa-miR-106a-3p
- hsa-miR-302d-3p
- hsa-miR-582-3p
- hsa-miR-449a
- hsa-miR-302b-3p
- hsa-miR-665
- hsa-miR-4500
- hsa-miR-520f-3p
- hsa-miR-424-5p
- hsa-miR-708-3p
- hsa-miR-302e
- hsa-miR-520e-3p
- hsa-miR-3139
- hsa-miR-519d-3p
- hsa-miR-520d-5p
- hsa-miR-372-3p
- hsa-miR-520b-3p
- hsa-miR-520c-3p
- hsa-miR-503-3p
- hsa-miR-93-3p
